Organism: Homo sapiens
Source: Harmonizome dataset GWASdb SNP-Phenotype Associations
Set type: phenotype
Association: gene-phenotype associations by manual GWAS curation
Measurement: genetic association by data aggregation from genome-wide association and other genetic association studies

Genes (15):
BTNL2, CDKN2B-AS1, ANK1, FSTL5, UBR2, CDKN2B, AHCTF1, GRIK2, LINC00578, LGI1, PARD3B, CCDC38, IDE, DAB2IP, GRAMD1C

Gene list: abnormality of lower limb joint
Link: http://jjwanglab.org/gwasdb/gwasdb2/gwasdb2/go_trait/HP:0100491
